Organism: Homo sapiens
Source: Probes & Drugs

Targets (8):
- ATP1A1 (ATPase Na+/K+ transporting subunit alpha 1): inhibitor
- ATP1A2 (ATPase Na+/K+ transporting subunit alpha 2): inhibitor; drug target
- ATP1A3 (ATPase Na+/K+ transporting subunit alpha 3): inhibitor; drug target
- ATP1A4 (ATPase Na+/K+ transporting subunit alpha 4): inhibitor; drug target
- ATP1B1 (ATPase Na+/K+ transporting subunit beta 1): inhibitor; drug target
- ATP1B2 (ATPase Na+/K+ transporting subunit beta 2): inhibitor; drug target
- ATP1B3 (ATPase Na+/K+ transporting subunit beta 3): inhibitor; drug target
- FXYD2 (FXYD domain containing ion transport regulator 2): inhibitor; drug target

Compound: ACETYLDIGITOXIN
